C32 SKIN TenPx25
Homo sapiens, Enrichr library CCLE Proteomics 2020

Set type: proteins with high abundance in a cell line or tissue by mass spectrometry
Resource: https://portals.broadinstitute.org/ccle

Genes (690):
GFAP, PPP1R14C, WDR91, CAVIN1, HECW1, ASPNAT, TRIM56, KANK1, PLXNC1, BCL6, CYP4V2, GAPDHS, GLUD1, DSTYK, TECPR1, ERBB3, ARHGEF11, SEMA3E, ARL8A, ATP2B4, CRPPA, DYRK1B, ZNF503, UGP2, CYGB,
DYNC2I1, CHN2, NAV3, PCSK6, UTY, SNRK, PPP2R5B, YAP1, BTBD9, DIRAS2, SLC2A5, LRFN3, C1orf174, SDK2, HSPA6, CDK18, FAM234B, NAPEPLD, ACSL1, GAS7, ITGA9, B3GNT7, PYGL, ZKSCAN5, TFAP2A,
PUS7, PYGB, COL19A1, REV3L, TRIM55, PYGO1, GALNT11, S100A1, ITGB3, SGCB, CAVIN3, SOX17, DOCK7, DAAM2, SSX1, HLA-DPA1, CHL1, CLIC4, CSRP3, RHEB, CBR3, PLA2G6, AKAP9, ITPKB, ZBED6,
TBC1D4, TP53I11, PCDH1, AEBP1, CLOCK, PDIA4, TSC22D3, MOXD1, FOXM1, MEGF10, NIN, FBXO7, ZNF697, FRMD5, AGMO, CSAD, ANKRD54, RAB8B, SLC35B4, EPHA8, RAD51C, TYRO3, TANC1, FCRLA, S100B,
SDCBP, SASH1, GNB2, ARHGAP31, ADGRG2, SNX10, TDRD7, GYG1, ATP6V1C2, STOM, BFAR, RBMY1B, TNIK, SOX10, TLNRD1, UBALD2, ZNF746, SH3BP5, TMEM168, UFC1, TRIM2, OPA3, SOX13, HPS4, ABCA10,
ZFYVE1, FOCAD, PTPN12, CSPG4, SLC27A3, SOX8, NPC1, SAMTOR, DYNC1I1, WASL, GPNMB, LTBP3, PKM, CYP51A1, EMP3, PHLDB1, ID4, AKT1, ADAMTS5, CCDC71L, KLHDC10, PDK3, PEA15, TOM1L2, PTGIS,
LZTS1, KANK4, DCLK3, ALDH1A3, FMN2, LRRCC1, CEP170B, TEAD1, LDLRAD3, TSPAN7, AGAP3, HLA-DRB5, GMPR, SLC25A44, TYR, GBP1, HLA-DPB1, SPRED2, SLC12A9, LRP2, WDR1, SYNGR1, ZSCAN20, TGDS, ZNF480,
IFFO1, QDPR, TRMU, HLA-DRB1, PRRX1, SOCS6, HPS1, PCDH9, PIGB, TPMT, INPP5F, TNS2, SERPINA3, ZSWIM8, CBX4, DLX1, NUB1, NELL1, HOXA11, NRBP1, ZBED8, SLAIN2, S100A3, EDNRB, CC2D1A,
CEACAM1, UBE2H, LRPAP1, FCER1G, RPS6KA5, FBXW2, DNAJB6, DNAJC3, CT47A1, HYCC1, PLEKHN1, PPP1R12B, GPRC5B, CCDC102A, ZNF587B, MAP4K1, WDR25, ANXA5, CADPS, PEX19, KLHL29, ZNF704, SRGAP2, ZSCAN25, PRICKLE2,
MPG, ETV5, SEMA3B, DUSP12, ADAT1, PTPRZ1, MREG, SEC14L2, CARD19, GIGYF1, SKI, IL17RD, KISS1, SAT2, ETNK2, DOCK10, PDK1, DAB2IP, CALD1, THBS2, RRBP1, ZNF205, MEPCE, RHOH, ARSG,
EPS8, KCTD5, DAPL1, ARMC10, GAPDH, GNG12, PLCL2, PPP1R15B, LIMK1, COPS7A, NEK7, PTAR1, EVA1A, TRIM4, NHEJ1, ANKS1A, IRX5, KAT2B, RO60, OGG1, CNTNAP3B, PHLDA3, ACP5, PMS2CL, TULP4,
PLCG1, AHR, MT1E, PDXP, PRNP, LZTS2, TUBA8, NAIF1, DCT, ADAMTS4, RND3, HK3, DCTD, PIM1, ARHGAP5, CCNE2, WIPI1, DEDD, PLCB1, NKX2-2, ARHGAP28, EHBP1, FIZ1, DNAJA4, CHMP2B,
ATOX1, EIF1AY, NLGN1, WASHC2A, WWTR1, MAPKBP1, NINL, RAP1GDS1, STXBP1, TRAK2, ARHGAP22, SAMD4A, EYA4, HOXD13, KCNN3, DPYSL4, MTFR2, HSPA2, FAAP24, NIPAL3, F8A1, HLA-DRB3, APC2, RAB32, ASAP1,
SAMD9L, NAALADL2, GAS2L3, MCC, S100A6, ZER1, NFIC, PRR5, GYPC, TNC, ZSCAN21, TBC1D16, FGF13, TRAF3, SLC39A13, APOD, PPFIBP2, C2CD4C, MPPED2, TSNARE1, TNS3, RELN, ZNF724, CNP, MFGE8,
DUS4L, IPO9, NT5DC3, SH3GL3, CALU, RLBP1, CACNA1C, GUCD1, HMGCR, ANKRD20A1, LCORL, DNAJC15, HOXB4, DDX59, SPHK1, SNCA, SYPL1, GSTO1, C1orf21, JRK, AMOT, WASF3, SHC1, TBC1D7, RNASE1,
SWAP70, CLMN, ATP8B2, DLD, KRABD3, YWHAG, RELL1, DCLRE1A, MARK4, ARHGEF7, CMTM7, GJB1, DUSP23, USP54, GPR155, PDZRN3, BHLHE22, PRKCD, AFAP1L1, VAMP5, ST3GAL6, PGK1, CPQ, DCTN5, PGK2,
UBE3C, COL1A2, DOCK4, DNAJB2, GPM6B, TGFBR3, GSN, CDC42EP3, TMEM176B, RPS4Y1, SCHIP1, DUSP19, SLFN5, ZC3H7A, PGM1, NHSL1, ZMAT3, SPPL3, TRIM9, NLRP1, FOXD3, SLC18B1, PCDHB16, EFR3B, HTRA1,
AADAT, FOXD2, SHISA2, MUS81, CAPZA2, TBX3, STARD4, TBC1D9, LOXL3, STON1, STIM2, COL16A1, ANKZF1, FIS1, ZCCHC24, ZNF394, MYO10, ZCCHC17, VPS18, TRAPPC6B, LATS2, WNK4, SLC16A4, CNN3, SH2B3,
ATP1B3, WHRN, BAIAP2L1, CFI, RASSF8, MYO5A, CA5B, GDF15, SPRED1, TRIM5, PXN, MT1G, PLEKHO2, NPTX2, UBTD1, EVI5, CDKN1A, CDK5, ZDHHC14, CNTNAP2, HERPUD1, LOXL4, PRKAR1A, LRCH4, PCDHGC4,
NEDD4L, PHLPP1, SLC43A3, CDON, DCDC1, MLANA, CASP2, CEP41, DYNC1LI2, PTMS, CSRP1, SYT13, MACROD2, ZNF654, CRELD1, EPHB4, INPP4B, BCL9L, ETV3, ANKRD44, MYL3, BACH1, SNX30, SRI, AHCYL2,
NEK6, BRD10, CD9, ZNF655, RIPK4, WDFY1, MYH10, PHLDA2, AMN1, KLHL15, SH3RF1, DUSP6, BHLHE40, TBC1D10A, A2M, EGLN1, PLA2G4A, WDR11, SERPINB6, CTTNBP2, HSPA5, MAPRE3, HMCN1, PRXL2C, CEP85L,
MICAL3, FAM114A1, HSP90AB3P, MLH3, ARHGAP6, CRELD2, ZFAT, AKT3, ACOT7, CABLES1, TMEM163, ATXN1, CDC42EP1, VWDE, NCK2, MAT1A, BBS4, PRKRIP1, MANF, ZNF277, NT5C3A, IGSF8, TSC22D1, TTYH2, FZD7,
PIK3R3, LDLRAP1, TSC22D4, MELTF, SELENOK, TENT4A, GAS2, RIPOR2, OTUD7A, ARFIP1, PCSK5, SOS2, HLA-DRB4, SLC27A1, RUBCNL, NPR1, LYST, TF, UBXN11, CDKN2B, CDCA4, GLI2, FGL1, ZNF639, FAM133A,
LRRC58, MRAS, TIAM1, HEXIM1, ST3GAL5, MAFF, MAMDC2, SH2D5, VSNL1, MIDEAS, RABIF, DCAF8, EMILIN1, CAMSAP2, VWA5A, TEF, TRIOBP, GIPC1, PRKAR2B, SRPX, TRIM46, CYP27A1, SLC25A4, GNAZ, SRPK2,
HK1, NPTX1, DOCK1, TRMT44, SULT1E1, ARNT2, ZNF827, LPXN, SH3D19, MAGI2, SGCD, SERAC1, ASB9, CERS1, GNG2, GBP2, MIMS1, FABP7, SEMA5A, LONRF2, STRIP2, HOMER3, RNPEP, UBE2W, MAMLD1,
CCDC149, MAPK11, C11orf96, CALHM2, HSPA1L, GAS2L1, ANKIB1, DTX3, UBL3, NDRG1, ALDOB, RNF14, S100A13, IVNS1ABP, BNC2, COTL1, TCAF2, MEIS2, SPRR2D, UVSSA, LRP12, STK10, METTL6, UACA, TMCC2,
LGALS3, IFI16, LIN28A, GRAMD4, SLC9A1, SHROOM4, LAMA4, C19orf44, ITPK1, PLD6, PRMT2, TYW5, WNT10A, MKRN1, RGS12, C5orf22, TFAP2C, ALAD, NAB1, SHMT1, MAB21L1, TRAF3IP2, NR2C2, ARF5, PPP1R26,
GPR161, BAALC, TIGD1, STAMBPL1, LMNA, TBC1D14, NPC1L1, MTPN, GLUD2, ZKSCAN1, PACSIN2, TAGLN2, NAP1L5, SERPINE2, DDIT4
